# decreased spatial extent of mating-type region heterochromatin assembly

Organism: Schizosaccharomyces pombe
Source: PomBase single-locus phenotype annotations

A cellular process phenotype observed in the vegetative growth phase of the life cycle in which heterochromatin is assembled over a smaller portion of the mating-type region than normal.

Genes whose perturbation gives this phenotype (5):
- caf1 (CCR4-NOT core DEDD family RNase subunit Caf1): caf1delta (deletion, Chromatin immunoprecipitation experiment) PMID:37279920
- clr3 (class 2 histone deacetylase Clr3): clr3-735 (amino_acid_mutation, Not assayed or wild type, Chromatin immunoprecipitation experiment) PMID:16246721
- mot2 (CCR4-Not complex subunit Mot2): mot2-C37A (amino_acid_mutation, Overexpression, Chromatin immunoprecipitation experiment) PMID:37279920; mot2delta (deletion, Chromatin immunoprecipitation experiment) PMID:37279920
- spt16 (histone H2A-H2B chaperone, FACT complex subunit Spt16): spt16-1 (unknown, Knockdown, reporter gene assay) PMID:34731638
- swi6 (heterochromatin (HP1) family chromodomain protein Swi6): swi6-115 (amino_acid_mutation, Not assayed or wild type, Chromatin immunoprecipitation experiment) PMID:16246721

Identifier: FYPO:0007891
Parent terms: is a decreased spatial extent of heterochromatin assembly
